sex chromatin
Homo sapiens, Harmonizome dataset COMPARTMENTS Text-mining Protein Localization Evidence Scores

Chromatin that is part of a sex chromosome. (Gene Ontology, GO_0001739)

Set type: cellular component
Association: protein-cellular component associations from automated text-mining of biomedical literature
Measurement: association by text-mining

Genes (26):
CBX1 PGK2 G6PD GAPDHS ACYP2 ACYP1 TOX HSF2 PARVA PGK1 ESCO2 CBX3 SUMO1 GNRH1 SPO11 ESR1 H2AX POMC H3-7 H3-3A H3-3B HSF1 PGR SHBG ATR
SRY
